# positive regulation of saliva secretion

Organism: Sus scrofa
Source: Gene Ontology annotations
Aspect: biological process
Evidence codes: IEA electronic annotation; ISS sequence or structural similarity

Any process that activates or increases the frequency, rate or extent of the regulated release of saliva.

Genes annotated directly (1):
- AQP1 (aquaporin 1): involved in, IEA; ISS

Identifier: GO:0046878
Synonyms: up regulation of saliva secretion; up-regulation of saliva secretion; upregulation of saliva secretion
Parent terms: is a regulation of saliva secretion; is a positive regulation of secretion; is a positive regulation of digestive system process
Regulates: positively regulates saliva secretion
